Indole-3-pyruvic acid
Homo sapiens, Probes & Drugs

Targets (10):
- ALDH1A1 (aldehyde dehydrogenase 1 family member A1): biochemical pActivity 4.4
- AMPC: biochemical pActivity 5.0
- FBXO3 (F-box protein 3): biochemical pActivity 4.8
- FFP: biochemical pActivity 4.35
- HPGD (15-hydroxyprostaglandin dehydrogenase): biochemical pActivity 4.4
- KDM4E (lysine demethylase 4E): biochemical pActivity 4.4
- KMT2A (lysine methyltransferase 2A): biochemical pActivity 4.5
- MAPT (microtubule associated protein tau): biochemical pActivity 4.5
- MEN1 (menin 1): biochemical pActivity 4.5
- TGR: biochemical pActivity 4.35
